Organism: Drosophila melanogaster
Source: FlyBase gene groups

Members (19):
CG10907 CG11777 CG15767 CG17266 CG2852 CG30350 CG32236 CG3492 CG3511 CG5071 CG5808 CG7747 CG7768 Cyp1 cyp33 Cyp40 Cypl Moca-cyp ninaA

Gene group: Cyclophilins (CYP)
Identifier: FBgg0000946
Parent terms: subgroup of Peptidyl-propyl cis-trans isomerases (PPI)
